# female gonad development

Organism: Canis lupus familiaris
Source: Gene Ontology annotations
Aspect: biological process
Evidence codes: IBA biological aspect of ancestor; IEA electronic annotation

The process whose specific outcome is the progression of the female gonad over time, from its formation to the mature structure.

Genes annotated directly (1):
- CYP19A1 (cytochrome P450 family 19 subfamily A member 1): involved in, IBA; IEA

Genes annotated directly: involved in, IEA (5):
QSOX2, CCDC182, NUP107, ZFP42, COL9A3

Further genes annotated to more specific terms (14):
EIF2B5 NPPC LHB KIT LSM14B CEBPB LHCGR INHBA EIF2B2 ZNF830 FSHR NPR2 FSHB SLIT3

Identifier: GO:0008585
Parent terms: is a gonad development; part of development of primary female sexual characteristics
Child terms with annotated genes: ovarian follicle development (13); luteinization (1); luteolysis (1)
